Liver_Chao09_1031genes
Homo sapiens, GeneSigDB

Supplementary Table 1 A total of 1031 genes exhibited at least a two-fold change in expression levels between CL1-5/CLDN1 and CL1-5/vector control are listed

Tissue: Liver
Study organism: Human
Platform: affy_U133Plus2
Source paper: PMID 18787218, tableS11

Genes (745):
ABCA1, ABCA17P, ABCC4, ABHD3, ABLIM3, ABTB3, AC007362.1, AC008392.1, AC009108.1, AC009299.3, AC013461.1, AC018809.6, AC026740.1, AC027612.6, AC034193.5, AC068353.1, AC073610.5, AC090651.1, AC100748.2, AC127496.3, AC159540.1, ADAM9, ADGRG6, ADM, ADORA2A,
ADTRP, AFDN, AFF3, AGA, AHCTF1, AHNAK2, AJAP1, AKAP12, AL109749.1, AL356585.1, AL928654.7, ALDH2, ALG10B, AMIGO2, ANAPC7, ANGPT2, ANKEF1, ANKRD36B, ANTXR1, ANXA3, AP001062.1, AP1S1, AP1S3, APCDD1L, ARAP3,
AREG, ARG2, ARHGAP17, ARHGAP18, ARHGAP29, ARHGAP8, ARHGDIB, ARHGEF2, ARID5B, ARNT2, ARRDC3, ASPH, ATP10D, ATP11A, ATP8B1, ATXN1, ATXN7L3B, AXL, B3GALNT1, B3GALNT2, B3GALT5, B3GNT5, BAIAP2L2, BCL2A1, BEX1,
BEX4, BEX5, BIN1, BIVM, BMP6, BMP7, BNC1, BORCS7, BX322557.10, C14orf132, C19orf33, C1orf115, C1orf52, C5orf22, CAB39L, CALD1, CAMK2D, CAP2, CARD8, CBX5, CCN1, CCN2, CD274, CD302, CD46,
CD68, CD70, CDC42EP1, CDH2, CDKN1A, CEMIP, CEP83, CFAP263, CHAF1B, CHGB, CHML, CHRNA9, CHST15, CHST2, CHSY3, CLDN1, CLDN14, CLDN5, CLIP4, CLMP, CLPB, CLU, CMTM7, CNDP2, CNIH3,
CNN3, CNNM2, COBLL1, COL13A1, COL17A1, COL1A1, COPA, CORO2B, CPT1A, CREBZF, CRISPLD1, CRYBG1, CRYZL1, CTDSP2, CTDSPL2, CTSB, CTTN, CUL1, CUX1, CXADR, CXCL1, CXCL2, CXCL3, CYB5R2, CYBRD1,
CYFIP2, CYTH4, DCBLD2, DDAH1, DDX3X, DDX3Y, DGAT2, DGKG, DHRS2, DHX29, DHX30, DIP2A, DIP2B, DIPK1A, DIS3, DIXDC1, DLC1, DNAAF3, DNAH5, DNAJC15, DNAJC3, DNER, DOCK4, DOCK5, DOK3,
DOK5, DONSON, DOP1B, DPY19L4, DPYSL2, DPYSL3, DRAM1, DRAM2, DSC2, DSE, DSP, DST, DTX3L, DUSP4, DUSP6, DYSF, E2F5, ECSCR, EDN1, EFCAB13, EFHC1, EGFLAM, EGR4, EIF2S3, EIF3H,
ELFN2, EMB, EPB41L3, EPHB6, ESYT2, ETV1, EXO1, EXPH5, EZH2, EZR, F11R, F2R, F2RL1, FAM110B, FAM20C, FBLIM1, FBN2, FBXL7, FBXO16, FBXO32, FBXO6, FBXO9, FBXW11, FBXW2, FCRLB,
FERMT1, FGF1, FGFR4, FH, FHL1, FHOD3, FIGN, FIS1, FKBP11, FLI1, FMNL1, FN1, FOXF1, FOXF2, FOXP1, FRAT2, FRMD3, G0S2, G2E3, GABRA5, GADD45B, GALNT12, GALNT18, GALNT4, GALNT6,
GART, GBP3, GCA, GCLM, GDF15, GDNF, GFPT1, GJA3, GNAI1, GNAS, GOSR2, GPAT3, GPATCH2, GPR19, GPRC5A, GPX8, GRAMD1B, GRAMD2B, GRB10, GREM1, GSDME, GUCY1B1, H1-0, H2BC5, H2BC8,
H6PD, HAS3, HBEGF, HEG1, HES4, HEY1, HIVEP2, HKDC1, HLA-A, HLA-B, HMGCS1, HMGN3, HMGN5, HMOX1, HNRNPU, HOXA10, HOXB2, HSD11B1, HSF2BP, HSPA1B, ID3, IFI16, IFI35, IFI6, IFIH1,
IFT27, IL1A, IL1B, IL36R, IL4R, IMPA2, IMPACT, INA, INHBA, IRF1, IRS2, ISG20, ISOC1, ITGA2, ITGA4, ITPRIP, IVNS1ABP, J01415.21, JAG1, JPH1, KANK1, KCNQ5, KDSR, KHDRBS3, KIAA1217,
KIAA1549L, KIF16B, KIF3C, KLF4, KLHL29, KLHL35, KMT2D, KRT15, KRTAP2-3, L1CAM, LAMB1, LAMC2, LARP6, LIMS4, LINC00205, LITAF, LOX, LPP, LPXN, LRRC75A, LSS, LTBP1, LTBP2, LTBP3, LTN1,
LY6K, LYPD6, LYRM4, MAGEA11, MAGEB2, MAGED1, MAGEH1, MALL, MAML2, MAN1A1, MAP3K7CL, MAPKAP1, MARCKS, MARK1, MAST4, MATK, MBD6, MBP, MCFD2, MDK, MELTF, MET, METRNL, METTL5, MFAP2,
MFAP3L, MIB1, MIPEP, MIR147B, MIR24-1, MIR601, MIR646HG, MKLN1, MLKL, MLPH, MME, MMP1, MN1, MOB3B, MSI2, MTCL1, MTSS1, MUC4, MYD88, MYO10, MYO1D, MYO6, N4BP2, NACC2, NAGS,
NAP1L3, NAPG, NAV1, NBL1, NDFIP2, NDUFV3, NEDD4L, NEFL, NEK3, NES, NEURL1B, NFATC1, NFATC2, NFKBIA, NFKBIZ, NGF, NHSL1, NIBAN1, NLRP1, NOG, NOL4L, NOVA1, NPAS2, NPTX2, NR1D2,
NRCAM, NREP, NRIP3, NRP1, NRP2, NTM, NUAK1, NUDT6, OAF, OBI1, OCIAD2, OCLN, OSBPL1A, OTUB2, OTUD6B, OTULINL, OXR1, P2RX5, PAEP, PALLD, PALM2AKAP2, PAM, PAPPA, PAQR5, PARD3,
PARPBP, PCDHAC2, PCDHB5, PCDHB6, PCOLCE2, PDCD4, PDE2A, PDE8A, PDE9A, PDGFB, PDGFC, PDLIM2, PEAR1, PECAM1, PEG10, PGBD5, PGF, PID1, PIMREG, PINX1, PKIB, PLAT, PLD1, PLXNA2, PLXNC1,
PLXND1, PMAIP1, PMEPA1, PNMA2, PODXL, POLH, POU2F2, PPARA, PPARG, PPP1R3C, PPP3CA, PRIM2, PRKAA2, PRKAG2, PRKCA, PROCR, PROSER2, PRSS3, PRTFDC1, PRTG, PSMB8, PSMB9, PSME1, PSME2, PTGER4,
PTGFRN, PTGR3, PTPN20, PTPRG, PTPRK, PTPRS, PTTG1IP, PXDN, QNG1, RAB31, RAB3B, RAD51C, RADX, RAP2B, RASGRF2, RASSF8, RBM17, RFLNB, RGCC, RGS20, RHOB, RHOF, RIOK3, RND3, RNF123,
RNF182, ROPN1L, RP1-151F17.1, RP11-166D19.1, RP11-45B20.3, RP11-551L14.1, RP11-658F2.8, RP11-785H5.1, RP4-794H19.1, RP5-862P8.2, RP5-892G19.1, RP6-109B7.3, RPA1, RPL31, RPP25, RPS4Y1, RRAGD, RUNX1, RUNX2, S100A13, S100A4, SACK1H, SALL1, SASH1, SAT1,
SCAI, SCD5, SCG2, SCG5, SDC1, SEC14L1, SERPINB1, SERPINB2, SERPINB5, SERPINB8, SERPINE1, SFR1, SGCE, SGK1, SH2D2A, SH3BGRL, SH3BGRL3, SH3KBP1, SH3RF2, SIK1, SIRPA, SKP2, SLC10A4, SLC14A1, SLC18B1,
SLC25A12, SLC25A23, SLC25A46, SLC27A6, SLC2A3, SLC35B4, SLC35G1, SLC35G2, SLC38A9, SLC46A3, SLC66A3, SLC6A13, SLC6A15, SLC7A11, SLC9A7, SLK, SMAD9, SMOC1, SNORA74A, SNX18, SNX29, SNX5, SOCS1, SOCS3, SOD1,
SOHLH2, SORBS1, SORL1, SOX7, SPAG1, SPARC, SPATA17, SPATA6, SPATC1L, SPP1, SQOR, SRGN, SRSF6, SS18, SSB, SSBP3, SSH3, ST3GAL1, ST3GAL6, STAT6, STC2, STING1, STK17A, STK32B, STRIP2,
STXBP6, SUGT1, SULF2, SUMO3, SUN3, SUPT3H, SUPT6H, SVIL, SYNE3, SYNJ2, SYT17, SYTL2, SYTL5, TACC2, TAF7, TAP1, TBC1D12, TBC1D2, TCP11L2, TFAP2C, TFDP1, TFPI, TGFA, TGFBR3, THBD,
THBS1, THEM6, TIAM1, TIE1, TIMP2, TIMP3, TIPARP, TJP1, TJP2, TLE1, TLN2, TM4SF18, TM9SF3, TMCC3, TMCO4, TMEM106B, TMEM200A, TMEM45A, TMEM47, TMSB15A, TMSB4X, TMX3, TMX4, TNC, TNFAIP3,
TNFRSF10D, TNFRSF19, TNFRSF21, TNFSF9, TP53, TP53INP1, TRABD2A, TRAM1L1, TRAM2, TRAPPC6A, TRIM21, TRIM7, TRIM8, TRIML2, TRPM2, TSC22D2, TSHZ1, TSPAN13, TSPAN31, TSPAN5, TTC12, TTC27, TTTY15, TTYH2, TUG1,
TWIST1, TXNIP, TYMP, TYMS, U6, U66061.38, UACA, UBASH3B, UBE2H, UBE2L6, UBE3B, UGT8, UPP1, USP18, USP9Y, VAT1L, VCX2, VCX3B, VCY, VEPH1, VEZT, VIRMA, VLDLR, VPS36, VTA1,
WDFY2, WDR72, WWC3, XDH, XK, Y_RNA, ZBED11, ZBTB10, ZC4H2, ZIK1, ZKSCAN3, ZNF114, ZNF185, ZNF222, ZNF236, ZNF277, ZNF33A, ZNF404, ZNF711, ZSWIM6
